Organism: Nakaseomyces glabratus CBS 138
Source: Candida Genome Database phenotype annotations

Genes whose perturbation gives this phenotype (28):
- FKS2: gain of function, unknown ploidy, classical genetics PMID:39435186; gain of function, haploid, classical genetics PMID:20421445; gain of function, unknown ploidy, classical genetics PMID:34377983
- GVI51_K07865 (uncharacterized protein): null, haploid, systematic mutation set PMID:27449515
- MTC4 (Mtc4p): null, haploid, systematic mutation set PMID:27449515
- YPK2 (putative protein kinase YPK2): reduction of function, haploid, classical genetics PMID:42429439
- DNF1 (aminophospholipid-translocating P4-type ATPase DNF1): null, haploid, systematic mutation set PMID:27449515
- ALG6 (dolichyl-P-Glc:Man(9)GlcNAc(2)-PP-dolichol alpha-1,3-glucosyltransferase): null, haploid, systematic mutation set PMID:27449515
- GAS1: null, haploid, systematic mutation set PMID:27449515
- PIR2 (PIR2): gain of function, haploid, classical genetics, MIC is twice that of wild type in multiple strains PMID:42365577
- SET4 (Set4p): null, haploid, classical genetics PMID:36108742
- SUR4: unspecified, unknown ploidy, classical genetics PMID:22909030
- ERG11 (sterol 14-demethylase): unspecified, haploid, classical genetics PMID:35007132
- GVI51_C04345 (uncharacterized protein): null, haploid, systematic mutation set PMID:27449515
- GVI51_J01727 (uncharacterized protein): null, haploid, systematic mutation set PMID:27449515
- INP53 (INP53): null, haploid, systematic mutation set PMID:27449515
- CNA1: gain of function, haploid, classical genetics PMID:37943042
- EST1 (Est1p): null, haploid, systematic mutation set PMID:27449515
- GEA2 (Arf family guanine nucleotide exchange factor GEA2): null, haploid, systematic mutation set PMID:27449515
- IFA38 (ketoreductase): unspecified, unknown ploidy, classical genetics PMID:22909030
- DFG10 (putative polyprenol reductase): null, haploid, systematic mutation set PMID:27449515
- SNU56 (Snu56p): null, haploid, systematic mutation set PMID:27449515
- GGA1 (ubiquitin-binding protein): null, haploid, systematic mutation set PMID:27449515
- SPO7 (Nem1-Spo7 phosphatase regulatory subunit SPO7): null, haploid, systematic mutation set PMID:27449515
- CKA2 (casein kinase 2 catalytic subunit CKA2): unspecified, unknown ploidy, classical genetics PMID:22909030
- KSS1 (mitogen-activated serine/threonine-protein kinase KSS1): null, haploid, systematic mutation set PMID:27449515
- FKS1 (1,3-beta-D-glucan synthase): gain of function, unknown ploidy, classical genetics PMID:39435186; gain of function, haploid, classical genetics PMID:20421445; gain of function, haploid, classical genetics PMID:20368396
- ORM1 (sphingolipid homeostasis protein ORM1): null, haploid, systematic mutation set PMID:27449515
- SUR2 (sphingosine hydroxylase): unspecified, unknown ploidy, classical genetics PMID:22909030
- FEN1: gain of function, haploid, classical genetics, unable to complement a null mutant in vitro PMID:39250486; gain of function, haploid, classical genetics, specifically resistant in the gut, not the kidney or bloodstream PMID:39250486; null, haploid, classical genetics, specifically resistant in the gut, not the kidney or bloodstream PMID:39250486; 1 more

Phenotype: resistance to chemicals: increased (caspofungin)
Parent terms: is a resistance to chemicals: increased
